Organism: Homo sapiens
Source: Harmonizome dataset GeneRIF Biological Term Annotations
Set type: biological term
Association: gene-biological term associations from literature-supported statements describing functions of genes
Measurement: association by literature curation

Genes (37):
- ACTN4 (actinin alpha 4)
- ARTN (artemin)
- CAV1 (caveolin 1)
- CD44 (CD44 molecule (IN blood group))
- CD9 (CD9 molecule)
- CXCR4 (C-X-C motif chemokine receptor 4)
- CYBB (cytochrome b-245 beta chain)
- ECE1 (endothelin converting enzyme 1)
- EPHA1 (EPH receptor A1)
- IBSP (integrin binding sialoprotein)
- ITGAV (integrin subunit alpha V)
- ITGB1 (integrin subunit beta 1)
- ITGB5 (integrin subunit beta 5)
- KRAS (KRas proto-oncogene, GTPase)
- MMP11 (matrix metallopeptidase 11)
- MMP14 (matrix metallopeptidase 14)
- MMP2 (matrix metallopeptidase 2)
- MMP9 (matrix metallopeptidase 9)
- MUC5AC (mucin 5AC, oligomeric mucus/gel-forming)
- MXRA8 (matrix remodeling associated 8)
- NOX3 (NADPH oxidase 3)
- NOX4 (NADPH oxidase 4)
- NOX5 (NADPH oxidase 5)
- PBX3 (PBX homeobox 3)
- PLAU (plasminogen activator, urokinase)
- PLAUR (plasminogen activator, urokinase receptor)
- PLCG1 (phospholipase C gamma 1)
- PRTN3 (proteinase 3)
- PTGS2 (prostaglandin-endoperoxide synthase 2)
- PTHLH (parathyroid hormone like hormone)
- TEAD4 (TEA domain transcription factor 4)
- TGFB1 (transforming growth factor beta 1)
- TWIST1 (twist family bHLH transcription factor 1)
- UQCRFS1 (ubiquinol-cytochrome c reductase, Rieske iron-sulfur polypeptide 1)
- VCAM1 (vascular cell adhesion molecule 1)
- VEGFA (vascular endothelial growth factor A)
- VHL (von Hippel-Lindau tumor suppressor)

Gene set: matrigel
